GO term: peroxisomal membrane
Species: Macaca mulatta
Database: Gene Ontology annotations
Description: The lipid bilayer surrounding a peroxisome.
Identifier: GO:0005778
Synonyms: peroxisome membrane
Parent terms: is a microbody membrane; part of peroxisome
Aspect: cellular component
Evidence codes: IBA biological aspect of ancestor; IEA electronic annotation

Genes annotated directly (9):
- ABCD2 (ATP binding cassette subfamily D member 2): is active in, IEA; IBA | located in, IEA
- ABCD4 (ATP binding cassette subfamily D member 4): is active in, IBA
- PEX10 (peroxisomal biogenesis factor 10): located in, IEA | is active in, IEA; IBA
- PEX26 (peroxisomal biogenesis factor 26): located in, IEA | is active in, IEA
- PEX5L (peroxisomal biogenesis factor 5 like): is active in, IBA
- PEX6 (peroxisomal biogenesis factor 6): located in, IEA | is active in, IBA; IEA
- PXMP2 (peroxisomal membrane protein 2): is active in, IBA
- TMEM135 (transmembrane protein 135): is active in, IEA
- TRIM37 (tripartite motif containing 37): is active in, IBA; IEA | located in, IEA

Genes annotated directly: located in, IEA (14):
ACBD5, AGPS, ALDH3A2, ATAD1, CAT, DCAF8, MAVS, NBR1, PEX19, PJVK, PNPLA8, RAB8B, SYT7, TMEM35A

Genes annotated directly: located in, IEA | is active in, IBA (13):
ABCD1, ABCD3, FAR1, FAR2, GNPAT, PEX1, PEX11B, PEX11G, PEX13, PEX14, PEX3, SLC25A17, SLC27A2

Genes annotated directly: is active in, IBA | located in, IEA (7):
- PEX2 (peroxisomal biogenesis factor 2)
- FIS1 (fission, mitochondrial 1)
- PEX11A (peroxisomal biogenesis factor 11 alpha)
- HMGCR (3-hydroxy-3-methylglutaryl-CoA reductase)
- PXMP4 (peroxisomal membrane protein 4)
- PEX12 (peroxisomal biogenesis factor 12)
- PEX16 (peroxisomal biogenesis factor 16)
